GO term: negative regulation of VCP-NPL4-UFD1 AAA ATPase complex assembly
Species: Sus scrofa
Database: Gene Ontology annotations
Description: Any process that stops, prevents or reduces the frequency, rate or extent of VCP-NPL4-UFD1 AAA ATPase complex assembly.
Identifier: GO:1904240
Synonyms: down regulation of p97-Ufd1-Npl4 complex assembly; down regulation of p97-Ufd1-Npl4 complex formation; down regulation of VCP-NPL4-UFD1 AAA ATPase complex assembly; down regulation of VCP-NPL4-UFD1 AAA ATPase complex formation; down-regulation of p97-Ufd1-Npl4 complex assembly; down-regulation of p97-Ufd1-Npl4 complex formation
Parent terms: is a negative regulation of protein-containing complex assembly; is a regulation of VCP-NPL4-UFD1 AAA ATPase complex assembly
Regulates: negatively regulates VCP-NPL4-UFD1 AAA ATPase complex assembly
Aspect: biological process
Evidence codes: IBA biological aspect of ancestor

Genes annotated directly (1):
- SVIP (small VCP interacting protein): involved in, IBA
